EMSN_230, allen brain
Homo sapiens, Human Reference Atlas ASCT+B tables

Located in: brain
Organ: allen brain
References: Siletti, Kimberly et al. 2022. "Transcriptomic diversity of cell types across the adult human brain." bioRxiv. https://doi.org/10.1101/2022.10.12.511898; https://doi.org/10.1101/2022.10.12.511898

Gene markers (4):
- HRH3 (histamine receptor H3)
- ADAMTS3 (ADAM metallopeptidase with thrombospondin type 1 motif 3)
- RXFP1 (relaxin family peptide receptor 1)
- EYA2 (EYA transcriptional coactivator and phosphatase 2)
